Phenotype: Medulloblastoma
Species: Homo sapiens
Database: Human Phenotype Ontology gene annotations
Description: A rapidly growing embryonic tumor arising in the posterior part of the cerebellar vermis and neuroepithelial roof of the fourth ventricle in children. More rarely, medulloblastoma arises in the cerebellum in adults.
Identifier: HP:0002885
Parent terms: is a Malignant neoplasm of the central nervous system
Child terms with annotated genes: Cerebellar medulloblastoma (2)

Genes with this phenotype in their diseases (18):
- APC (APC regulator of Wnt signaling pathway): familial adenomatous polyposis 1 (OMIM:175100, 1%); Familial adenomatous polyposis (ORPHA:733, very rare)
- ASXL1 (ASXL transcriptional regulator 1): Bohring-Opitz syndrome (ORPHA:97297, very rare)
- BRCA2 (BRCA2 DNA repair associated): medulloblastoma (OMIM:155255); high grade glioma (OMIM:613029, 8/30)
- CDKN2A (cyclin dependent kinase inhibitor 2A): Li-Fraumeni syndrome (ORPHA:524, very rare)
- CHEK2 (checkpoint kinase 2): Li-Fraumeni syndrome (ORPHA:524, very rare)
- CTNNB1 (catenin beta 1): medulloblastoma (OMIM:155255)
- DICER1 (dicer 1, ribonuclease III): pleuropulmonary blastoma (OMIM:601200, 1/86)
- ELP1 (elongator acetyltransferase complex subunit 1): medulloblastoma (OMIM:155255)
- GPR161 (G protein-coupled receptor 161): medulloblastoma (OMIM:155255)
- MDM2 (MDM2 proto-oncogene): Li-Fraumeni syndrome (ORPHA:524, very rare)
- MLH1 (mutL homolog 1): mismatch repair cancer syndrome 1 (OMIM:276300)
- NBN (nibrin): Nijmegen breakage syndrome (OMIM:251260)
- PALB2 (partner and localizer of BRCA2): Fanconi anemia complementation group N (OMIM:610832, 5/7)
- PTCH1 (patched 1): Monosomy 9q22.3 syndrome (ORPHA:77301, very frequent); Gorlin syndrome (ORPHA:377, very rare); basal cell nevus syndrome 1 (OMIM:109400)
- PTCH2 (patched 2): Gorlin syndrome (ORPHA:377, very rare); medulloblastoma (OMIM:155255)
- SMARCB1 (SWI/SNF related BAF chromatin remodeling complex subunit B1): rhabdoid tumor predisposition syndrome 1 (OMIM:609322)
- SUFU (SUFU negative regulator of hedgehog signaling): Gorlin syndrome (ORPHA:377, very rare); medulloblastoma (OMIM:155255); basal cell nevus syndrome 2 (OMIM:620343, 1/2)
- TP53 (tumor protein p53): Li-Fraumeni syndrome (ORPHA:524, very rare)

Further genes annotated to more specific terms (1):
KEAP1
